Relations of Homo sapiens GTF3C3 in curated interaction databases, through Pathway Commons

GTF3C3 interacts with ACTB (IntAct/BioGRID) [PMID 26496610]; AMZ1 (BioGRID) [PMID 33961781]; ANXA8 (IntAct) [PMID 32814053]; AP5M1 (BioGRID) [PMID 26186194]; APP (IntAct) [PMID 32814053]; ARL1 (BioGRID) [PMID 35844135]; ARMC5 (BioGRID) [PMID 33961781]; ASCL4 (IntAct) [PMID 32814053]; AUNIP (IntAct) [PMID 32814053]; AURKAIP1 (IntAct/BioGRID) [PMID 29568061]; AURKB (IntAct/BioGRID) [PMID 29568061, 32707033]; B4GALT2 (BioGRID) [PMID 33961781]; BAG6 (IntAct) [PMID 32814053]; BAHD1 (IntAct) [PMID 32814053]; BAP1 (BioGRID) [PMID 35446349]; BCR (IntAct/BioGRID) [PMID 32707033]; BEX5 (IntAct) [PMID 32814053]; BIN3 (IntAct/BioGRID) [PMID 28514442]; BIRC3 (BioGRID) [PMID 30948266]; BRD3 (BioGRID) [PMID 30554943]; BRD4 (BioGRID) [PMID 32416067]; BRD7 (BioGRID) [PMID 26344197, 30940648]; BRF1 (BioGRID/HPRD) [PMID 10373544]; C1QBP (IntAct) [PMID 28565870]; C8orf48 (IntAct) [PMID 32814053].
GTF3C3 interacts with CASQ2 (IntAct/BioGRID) [PMID 26186194, 28514442, 33961781]; CBLB (IntAct) [PMID 32814053]; CBX1 (BioGRID) [PMID 35271311]; CBX2 (IntAct) [PMID 32814053]; CCNF (BioGRID) [PMID 33729478]; CD44 (IntAct/BioGRID) [PMID 28514442, 33961781]; CDC34 (BioGRID) [PMID 29564676]; CDK7 (IntAct/BioGRID) [PMID 29568061]; CDK8 (IntAct/BioGRID) [PMID 29568061]; CENPA (BioGRID) [PMID 34079125]; CEP19 (IntAct/BioGRID) [PMID 26638075]; CEP250 (BioGRID) [PMID 23443559]; CFAP100 (IntAct) [PMID 32814053]; CFTR (IntAct) [PMID 36012204]; CIAO1 (IntAct) [PMID 17353931]; CIB2 (BioGRID) [PMID 33961781]; CIC (BioGRID) [PMID 29844126]; COIL (BioGRID) [PMID 34079125]; COQ8A (IntAct/BioGRID) [PMID 32707033]; CPNE4 (BioGRID) [PMID 33961781]; CPSF1 (BioGRID) [PMID 22939629]; CPSF2 (BioGRID) [PMID 22939629]; CPT2 (BioGRID) [PMID 35831314]; CRYAA (BioGRID) [PMID 33961781]; CSNK1D (IntAct) [PMID 32814053].
GTF3C3 interacts with CSNK2A1 (BioGRID) [PMID 35271311]; CSNK2A2 (IntAct/BioGRID) [PMID 32707033, 35271311]; CUL3 (BioGRID) [PMID 35563538]; CUL9 (BioGRID) [PMID 33961781]; DCAF8 (IntAct) [PMID 32814053]; DDRGK1 (BioGRID) [PMID 32807901]; DEDD (BioGRID) [PMID 11965497]; DEDD2 (BioGRID) [PMID 11965497]; DHX40 (BioGRID) [PMID 34079125]; DISC1 (IntAct) [PMID 31413325]; DNAJC9 (BioGRID) [PMID 33957083]; DOT1L (BioGRID) [PMID 35850772]; DPF1 (IntAct) [PMID 32814053]; DPP9 (IntAct) [PMID 32814053]; EED (BioGRID) [PMID 24457600]; EGLN3 (BioGRID) [PMID 26972000]; EP300 (BioGRID) [PMID 18644873]; EPAS1 (BioGRID) [PMID 23275444]; ESR2 (IntAct/BioGRID) [PMID 21182203, 29509190]; EZH2 (BioGRID) [PMID 27634302]; FAM117B (IntAct) [PMID 32814053]; FAM98C (IntAct) [PMID 32814053]; FBL (IntAct/BioGRID) [PMID 26186194, 28514442, 29568061, 33961781]; FBXW7 (BioGRID) [PMID 33658012]; FGFBP1 (BioGRID) [PMID 33961781].
GTF3C3 interacts with FOXB1 (IntAct/BioGRID) [PMID 25609649]; FOXG1 (IntAct/BioGRID) [PMID 25609649]; FOXJ2 (IntAct/BioGRID) [PMID 25609649]; FOXK2 (IntAct/BioGRID) [PMID 25609649]; FOXQ1 (IntAct/BioGRID) [PMID 25609649]; FOXS1 (IntAct/BioGRID) [PMID 25609649]; FZR1 (BioGRID) [PMID 33306668]; GABARAPL2 (IntAct) [PMID 20562859]; GMPPA (IntAct) [PMID 32814053]; GOLGA2P5 (IntAct) [PMID 32814053]; GPSM3 (IntAct) [PMID 32814053]; GRWD1 (BioGRID) [PMID 29991511]; GSTK1 (IntAct) [PMID 17353931]; GTF3A (BioGRID) [PMID 35271311]; GTF3C1 (IntAct/BioGRID) [PMID 17409385, 22939629, 26344197, 28514442, 33961781, 35831314]; GTF3C2 (IntAct/BioGRID/HPRD) [PMID 7729686, 10373544, 22939629, 28514442, 33961781, 35831314]; GTF3C4 (BioGRID) [PMID 10523658, 22939629, 33961781, 35831314]; GTF3C5 (IntAct/BioGRID/HPRD) [PMID 10373544, 22939629, 26344197, 28514442, 33961781, 35831314]; GTF3C6 (IntAct/BioGRID) [PMID 17409385, 22939629, 35831314]; H2AC4 (BioGRID) [PMID 27248496]; H2AC8 (BioGRID) [PMID 27248496]; H2AZ1 (BioGRID) [PMID 28242625]; H3-3A (BioGRID) [PMID 36089195]; H3-3B (BioGRID) [PMID 36089195]; H3-5 (IntAct) [PMID 32814053].
GTF3C3 interacts with H3C1 (IntAct/BioGRID) [PMID 29568061, 36089195]; H3C10 (IntAct/BioGRID) [PMID 29568061, 36089195]; H3C11 (IntAct/BioGRID) [PMID 29568061, 36089195]; H3C12 (IntAct/BioGRID) [PMID 29568061, 36089195]; H3C2 (IntAct/BioGRID) [PMID 29568061, 36089195]; H3C3 (IntAct/BioGRID) [PMID 29568061, 36089195]; H3C4 (IntAct/BioGRID) [PMID 29568061, 36089195]; H3C6 (IntAct/BioGRID) [PMID 29568061, 36089195]; H3C7 (IntAct/BioGRID) [PMID 29568061, 36089195]; H3C8 (IntAct/BioGRID) [PMID 29568061, 36089195]; H4C1 (BioGRID) [PMID 27248496]; H4C11 (BioGRID) [PMID 27248496]; H4C12 (BioGRID) [PMID 27248496]; H4C13 (BioGRID) [PMID 27248496]; H4C14 (BioGRID) [PMID 27248496]; H4C15 (BioGRID) [PMID 27248496]; H4C16 (BioGRID) [PMID 27248496]; H4C2 (BioGRID) [PMID 27248496]; H4C3 (BioGRID) [PMID 27248496]; H4C4 (BioGRID) [PMID 27248496]; H4C5 (BioGRID) [PMID 27248496]; H4C6 (BioGRID) [PMID 27248496]; H4C8 (BioGRID) [PMID 27248496]; H4C9 (BioGRID) [PMID 27248496]; HDLBP (BioGRID) [PMID 36244648].
GTF3C3 interacts with HECTD1 (BioGRID) [PMID 33711283]; HES4 (IntAct) [PMID 32814053]; HLA-A (IntAct) [PMID 34591642]; HNF4A (IntAct/BioGRID) [PMID 35140242]; HNRNPCL2 (BioGRID) [PMID 33961781]; HNRNPD (BioGRID) [PMID 15231747]; HSCB (IntAct/BioGRID) [PMID 28380382]; HSF1 (BioGRID) [PMID 36339263]; HTT (IntAct) [PMID 17500595, 32814053]; HUWE1 (BioGRID) [PMID 35831314]; IFI16 (BioGRID) [PMID 31665637]; IL7R (BioGRID) [PMID 33961781]; ITFG1 (BioGRID) [PMID 25437307]; KDM5C (BioGRID) [PMID 33961781]; KLF15 (IntAct) [PMID 32814053]; KLF16 (IntAct/BioGRID) [PMID 35140242]; KPNA3 (BioGRID) [PMID 35831314]; KPNA4 (BioGRID) [PMID 35831314]; LARP4B (IntAct) [PMID 32814053]; LMBR1L (BioGRID) [PMID 31073040]; LPIN1 (IntAct) [PMID 32814053]; LRRK2 (IntAct) [PMID 31046837]; MACROH2A1 (BioGRID) [PMID 28242625]; MAD2L2 (BioGRID) [PMID 30154076]; MAGEA6 (IntAct) [PMID 17353931].
GTF3C3 interacts with MAGEC3 (IntAct) [PMID 32814053]; MAP2K7 (IntAct/BioGRID) [PMID 32707033]; MEN1 (BioGRID) [PMID 35850772]; MKRN2 (IntAct) [PMID 32814053]; MLC1 (IntAct) [PMID 32814053]; MPC2 (IntAct) [PMID 32814053]; MRPL50 (IntAct/BioGRID) [PMID 26496610]; MYC (IntAct/BioGRID) [PMID 17314511, 17353931, 29467282, 30415952, 32814053, 36424410]; MYCN (BioGRID) [PMID 35013218]; NANOG (BioGRID) [PMID 26687479]; NCAPH2 (BioGRID) [PMID 33961781]; NEDD8 (BioGRID) [PMID 33665565]; NEUROG3 (BioGRID) [PMID 33961781]; NFIX (IntAct/BioGRID) [PMID 35140242]; NFX1 (BioGRID) [PMID 31059266]; NPRL2 (BioGRID) [PMID 33961781]; NT5C2 (BioGRID) [PMID 35831314]; NTRK1 (BioGRID) [PMID 25921289]; NVL (IntAct) [PMID 32814053]; PACRGL (IntAct) [PMID 32814053]; PARP1 (BioGRID) [PMID 34079125, 35013556]; PAX6 (IntAct/BioGRID) [PMID 35140242]; PBX4 (IntAct) [PMID 32814053]; PCBD1 (IntAct/BioGRID) [PMID 20211142]; PCDH1 (IntAct/BioGRID) [PMID 26496610].
GTF3C3 interacts with PDS5A (BioGRID) [PMID 31010829]; PGAP3 (IntAct) [PMID 32814053]; PLEKHA4 (BioGRID) [PMID 31091453]; PLK1 (IntAct/BioGRID) [PMID 19596235, 32707033]; PNMA2 (BioGRID) [PMID 33961781]; POLR1D (BioGRID) [PMID 35271311]; POLR1E (BioGRID) [PMID 34079125]; POLR1G (BioGRID) [PMID 34079125]; POLR2A (BioGRID) [PMID 26344197]; POLR2E (IntAct) [PMID 32814053]; POLR3A (BioGRID) [PMID 26344197]; POLR3C (BioGRID) [PMID 10373544]; POLR3D (IntAct/BioGRID) [PMID 28514442, 33961781]; POLR3E (IntAct/BioGRID) [PMID 28514442, 33961781]; POP1 (BioGRID) [PMID 35831314]; POU5F1 (BioGRID) [PMID 26687479]; PPARD (BioGRID) [PMID 33961781]; PPP1R15A (IntAct) [PMID 29109149]; PRKN (BioGRID) [PMID 35509820]; PRPF8 (BioGRID) [PMID 35831314]; PTEN (BioGRID) [PMID 31685992]; PTPRS (IntAct) [PMID 32814053]; PYHIN1 (BioGRID) [PMID 28077445]; RAI2 (IntAct) [PMID 32814053]; RANGAP1 (BioGRID) [PMID 26344197].
GTF3C3 interacts with RECQL4 (BioGRID) [PMID 29229926]; RIPK4 (IntAct/BioGRID) [PMID 26972000]; RNF183 (IntAct) [PMID 32814053]; RNF31 (BioGRID) [PMID 27545878]; RNF34 (IntAct) [PMID 32814053]; RNF4 (BioGRID) [PMID 29180619]; RNPS1 (BioGRID) [PMID 33961781]; RPAP2 (BioGRID) [PMID 17643375]; RPL13 (BioGRID) [PMID 26186194]; RPL15 (BioGRID) [PMID 33961781]; RPP25 (IntAct) [PMID 32814053]; RPS16 (BioGRID) [PMID 35271311]; RPS4X (IntAct) [PMID 32814053]; RPS6 (IntAct/BioGRID) [PMID 29568061]; RRP1B (IntAct) [PMID 20926688]; RUSC1 (IntAct) [PMID 32814053]; RYBP (IntAct) [PMID 32814053]; SAP30 (IntAct) [PMID 32814053]; SDC2 (IntAct/BioGRID) [PMID 28514442, 33961781]; SEM1 (IntAct) [PMID 32814053]; SENP3 (BioGRID) [PMID 33961781]; SIRT6 (BioGRID) [PMID 34244565]; SIRT7 (BioGRID) [PMID 22586326]; SLX9 (BioGRID) [PMID 34780483]; SMARCA4 (BioGRID) [PMID 26344197].
GTF3C3 interacts with SMARCAD1 (BioGRID) [PMID 21549307]; SMARCC2 (BioGRID) [PMID 26344197]; SMC1A (BioGRID) [PMID 31010829]; SMC3 (BioGRID) [PMID 31010829]; SNRNP200 (BioGRID) [PMID 35831314]; SNRNP70 (BioGRID) [PMID 29802200]; SNW1 (IntAct) [PMID 20467437]; SOHLH1 (BioGRID) [PMID 33961781]; SPANXN2 (BioGRID) [PMID 33961781]; SPATA22 (IntAct) [PMID 32814053]; SPPL2B (IntAct) [PMID 32814053]; SQSTM1 (IntAct/BioGRID) [PMID 20562859]; SRSF4 (BioGRID) [PMID 35831314]; STAG2 (BioGRID) [PMID 31010829]; STIP1 (BioGRID) [PMID 33239621]; STRN4 (IntAct) [PMID 32814053]; STX6 (IntAct/BioGRID) [PMID 26186194, 28514442, 33961781]; SUB1 (BioGRID) [PMID 35831314]; SUDS3 (BioGRID) [PMID 35831314]; SYK (IntAct/BioGRID) [PMID 32707033]; TACO1 (IntAct) [PMID 32814053]; TBP (BioGRID/HPRD) [PMID 10373544]; TERF2IP (BioGRID) [PMID 34079125]; TGOLN2 (BioGRID) [PMID 35696571]; TIMM44 (IntAct) [PMID 32814053].
GTF3C3 interacts with TIPARP (BioGRID) [PMID 35439318]; TOP1 (BioGRID) [PMID 35831314]; TP53 (BioGRID) [PMID 23443559, 32807901]; TP53BP1 (IntAct/BioGRID) [PMID 29656893]; TRIM52 (BioGRID) [PMID 33961781]; TRIM67 (BioGRID) [PMID 36215168]; TXNIP (BioGRID) [PMID 29378950]; UBXN6 (BioGRID) [PMID 33961781]; UFL1 (BioGRID) [PMID 32807901]; USP2 (IntAct) [PMID 32814053]; USP20 (HPRD) [PMID 11965497]; USP37 (BioGRID) [PMID 26299517]; USP9X (BioGRID) [PMID 35831314]; VCP (BioGRID) [PMID 23383273]; VHL (IntAct) [PMID 32814053]; VIRMA (BioGRID) [PMID 29507755]; VSX2 (IntAct) [PMID 32814053]; WAPL (BioGRID) [PMID 31010829]; WDR76 (BioGRID) [PMID 27248496]; XPO1 (BioGRID) [PMID 26673895]; YY1 (IntAct/BioGRID) [PMID 35140242]; ZC2HC1C (IntAct) [PMID 32814053]; ZCCHC10 (BioGRID) [PMID 33961781]; ZMYM2 (BioGRID) [PMID 32891193]; ZNF330 (BioGRID) [PMID 34079125].
GTF3C3 interacts with ZNF488 (IntAct) [PMID 32814053]; ZNF581 (IntAct) [PMID 32814053]; ZNF629 (IntAct/BioGRID) [PMID 28514442, 33961781]; ZNF764 (IntAct/BioGRID) [PMID 28514442, 33961781]; ZNF785 (IntAct/BioGRID) [PMID 28514442, 33961781]; ZNF829 (IntAct) [PMID 32814053]; ZRANB1 (BioGRID) [PMID 35944360]; ZSCAN1 (IntAct) [PMID 32814053]; ZSCAN22 (IntAct) [PMID 32814053].
GTF3C3 is in a complex with BDP1 (CORUM) [PMID 12711686]; BRF1 (CORUM) [PMID 12711686]; GTF3A (CORUM) [PMID 12711686]; GTF3C1 (IntAct/CORUM) [PMID 9660958, 10373544, 12711686, 14681455, 17409385, 30053100 and 1 more]; GTF3C2 (IntAct/CORUM) [PMID 9660958, 10373544, 12711686, 14681455, 17409385, 30053100 and 1 more]; GTF3C4 (IntAct/CORUM) [PMID 9660958, 10373544, 12711686, 14681455, 17409385, 30053100 and 1 more]; GTF3C5 (IntAct/CORUM) [PMID 9660958, 10373544, 12711686, 14681455, 17409385, 30053100 and 1 more]; GTF3C6 (IntAct) [PMID 14681455, 17409385, 30053100, 37418517]; SUB1 (CORUM) [PMID 9660958]; TBP (CORUM) [PMID 12711686]; TOP1 (CORUM) [PMID 9660958].